# abnormal inner hair cell stereociliary bundle morphology

Organism: Mus musculus (genes given as human orthologs)
Source: Harmonizome dataset MPO Gene-Phenotype Associations
Set type: phenotype
Association: gene-phenotype associations from phenotyping studies of knockout mice
Measurement: association by various assays depending on phenotype

any structural anomaly or disruption of the typically linear or U-shaped pattern of arrangement of mechanosensitive hair bundles located at the apical end of cochlear IHCs; each hair bundle is normally composed of ~100 nonmotile, actin-filled microvilli (stereocilia) arranged in rows of increasing height and coupled to one another by morphologically distinct links: tip links, horizontal top connectors, shaft connectors, and ankle links; most hair bundles also possess a single motile kinocilium immediately adjacent to the tallest row of stereocilia; a fifth link type, the kinocilial link, connects the kinocilium to its neighboring stereocilia (Mammalian Phenotype Ontology, MP_0004532)

Genes (30):
- ADGRV1 (adhesion G protein-coupled receptor V1)
- ATOH1 (atonal bHLH transcription factor 1)
- CDH23 (cadherin related 23)
- CLDN14 (claudin 14)
- EPS8L2 (EPS8 signaling adaptor L2)
- ESPN (espin)
- FGFR1 (fibroblast growth factor receptor 1)
- FSCN2 (fascin actin-bundling protein 2, retinal)
- GFI1 (growth factor independent 1 transcriptional repressor)
- GRXCR1 (glutaredoxin and cysteine rich domain containing 1)
- IGF1R (insulin like growth factor 1 receptor)
- JAG2 (jagged canonical Notch ligand 2)
- MKKS (MKKS centrosomal shuttling protein)
- MYO6 (myosin VI)
- MYO7A (myosin VIIA)
- NR2F1 (nuclear receptor subfamily 2 group F member 1)
- PCDH15 (protocadherin related 15)
- POU4F3 (POU class 4 homeobox 3)
- PTK7 (protein tyrosine kinase 7 (inactive))
- PTPRQ (protein tyrosine phosphatase receptor type Q)
- RDX (radixin)
- SEC24B (SEC24 homolog B, COPII component)
- SLC26A4 (solute carrier family 26 member 4)
- SYNJ2 (synaptojanin 2)
- TMPRSS3 (transmembrane serine protease 3)
- TRIOBP (TRIO and F-actin binding protein)
- USH1C (USH1 protein network component harmonin)
- USH1G (USH1 protein network component sans)
- VANGL2 (VANGL planar cell polarity protein 2)
- WHRN (whirlin)

Link: http://www.informatics.jax.org/searches/Phat.cgi?id=MP:0004532
